pyrimidine nucleotide biosynthetic process
Nakaseomyces glabratus CBS 138, Gene Ontology annotations

The chemical reactions and pathways resulting in the formation of a pyrimidine nucleotide, a compound consisting of nucleoside (a pyrimidine base linked to a deoxyribose or ribose sugar) esterified with a phosphate group at either the 3' or 5'-hydroxyl group of the sugar.

Identifier: GO:0006221
Synonyms: pyrimidine nucleotide anabolism; pyrimidine nucleotide biosynthesis; pyrimidine nucleotide formation; pyrimidine nucleotide synthesis
Parent terms: is a pyrimidine nucleotide metabolic process; is a nucleotide biosynthetic process; is a pyrimidine-containing compound biosynthetic process
Child terms with annotated genes: pyrimidine ribonucleotide biosynthetic process (3); pyrimidine deoxyribonucleotide biosynthetic process (3)
Aspect: biological process
Evidence codes: IEA electronic annotation

Genes annotated directly (2):
- URA7 (CTP synthase URA7): acts upstream of or within, IEA
- CAGL0L09867g: acts upstream of or within, IEA

Further genes annotated to more specific terms (6):
- CAGL0D03432g
- CAGL0J03146g
- CAGL0L09581g
- CAGL0M12881g
- CAGL0M13277g
- URA3 (orotidine-5'-phosphate decarboxylase)
